# Blastic plasmacytoid dendritic cell neoplasm

Organism: Homo sapiens
Source: DisGeNET, all sources
Class: Neoplastic Process

Score 0.1 to 0.3 (1):
IL3RA

Score below 0.1, mostly text-mined (45):
NCAM1, IL3, MYC, TET2, BCL2, TCF4, RUNX2, CDKN2A, CLEC4C, ALK, CD1A, CDKN1B, CDKN2B, CLTC, ETV6, EZH2, NR3C1, IDH2, IGH, KMT2A, MLLT1, NFKB1, PTPRS, S100A9, CCL5,
CCL11, SRSF2, TP53, TCL1A, TCL1B, CDK2AP2, IKZF1, CIB1, SUB1, RPP14, BRD4, SMUG1, LAMP5, LAMTOR2, CD274, CD207, SF3B6, PBRM1, CCDC50, H3P8

UMLS: C1301363
